Set: WDR19
Species: Homo sapiens
Database: Harmonizome dataset NURSA Protein-Protein Interactions
Description: WD repeat domain 19. This gene encodes a member of the WD repeat protein family. WD repeats are minimally conserved regions of approximately 40 amino acids typically bracketed by gly-his and trp-asp (GH-WD), which may facilitate formation of heterotrimeric or multiprotein complexes. Members of this family are involved in a variety of cellular processes, including cell cycle progression, signal transduction, apoptosis, and gene regulation. This protein contains six WD repeats, a clathrin heavy-chain repeat, and three transmembrane domains. This gene is conserved from C. elegans to human. It may participate in androgen-regulated signaling mechanisms or in the vesicular trafficking of androgen-regulated secretory processes. Alternatively spliced transcript variants encoding distinct isoforms have been reported but the full-length nature of one of these variants has not been defined. [provided by RefSeq, Jul 2008] (NCBI Entrez Gene Database, 57728)
Link: http://www.ncbi.nlm.nih.gov/gene/57728
Set type: interacting protein
Association: protein-protein associations by co-occurrence of proteins in complexes recovered using IP-MS
Measurement: protein complex by immuno-precipitation followed by mass spectrometry

Genes (1):
- PRMT1 (protein arginine methyltransferase 1)
